# fungal-type cell wall polysaccharide biosynthetic process

Organism: Aspergillus nidulans FGSC A4
Source: Gene Ontology annotations
Aspect: biological process
Evidence codes: IBA biological aspect of ancestor

The chemical reactions and pathways resulting in the formation of the polysaccharides which make up the fungal-type cell wall.

Genes annotated directly (1):
- ANIA_03729 (1,3-beta-D-glucan synthase): involved in, IBA

Further genes annotated to more specific terms (9):
- ags1 (alpha-1,3-glucan synthase agsB)
- gel1 (1,3-beta-glucanosyltransferase gel1)
- ANIA_07511 (1,3-beta-glucanosyltransferase gelE)
- ANIA_03730 (1,3-beta-glucanosyltransferase gelC)
- ANIA_08846 (SMI1/KNR4 family protein)
- gel2 (1,3-beta-glucanosyltransferase gel2)
- cwh41 (mannosyl-oligosaccharide glucosidase)
- ANIA_11152 (glycoside hydrolase family 72 protein)
- ags2 (alpha-1,3-glucan synthase agsA)

Identifier: GO:0051278
Parent terms: is a cell wall polysaccharide biosynthetic process; is a fungal-type cell wall polysaccharide metabolic process; part of fungal-type cell wall biogenesis
Child terms with annotated genes: fungal-type cell wall (1->3)-alpha-glucan biosynthetic process (2); fungal-type cell wall beta-glucan biosynthetic process (7)
